3MC syndrome 2
Xenopus tropicalis, Alliance of Genome Resources disease annotations

A 3MC syndrome that has material basis in autosomal recessive inheritance of homozygous mutation in the collectin subfamily member 11 gene (COLEC11) on chromosome 2p25.

Identifier: DOID:0060576
Synonyms: 3MC2; Carnevale Krajewska Fischetto syndrome; Carnevale Syndrome; COLEC11-RELATED CONDITION; oculo-skeletal-abdominal syndrome; OSA Syndrome
Parent terms: is a 3MC syndrome; is a ptosis; is a cryptorchidism; is a strabismus; is a Congenital Hip Dislocation
Evidence codes: IEA electronic annotation

Associated genes (1):
- colec11 (collectin subfamily member 11): implicated via orthology, IEA based on COLEC11 (Hsa)
